Factor: ZNF609 (zinc finger protein 609)
Species: Homo sapiens
Database: ChIP-Atlas target genes
Method: ChIP-seq peaks within 1 kb of the transcription start site, averaged over public experiments; at most 1,000 genes are listed

Genes ranked by mean peak score (1000):
NPAS4, SLC45A4, OSBPL6, IQSEC3, XKR7, GLYATL1, TRIM44, RHBDD1, IRS1, ABCC6, SAXO2, HAL, EFL1, NRL, DCAF11, FGA, NBR1, HPCAL1, AGT, AHCY, ARSB, IL15RA, HTR5A, TRIB1, TF,
BDH1, CPLX2, CCN2, RANBP3, PRRT1B, NEURL2, CTSA, PERCC1, RCL1, RAB37, DAGLB, DSP, AGMAT, CASC3, DLC1, ETV4, MNX1, CELSR3, SRARP, HAAO, MTRNR2L2, POLD3, MTF2, PKP4, DCHS1,
TBX3, GLRA1, NR0B2, APOB, AMBP, VTN, SARM1, NHLRC1, APOA1, CX3CL1, ATP7B, ALG11, CA5A, L1CAM, RABGGTA, UGT2B10, STX16, TRIM74, SYN3, HPN, F2, ZBTB38, TANK, SEPTIN9, SPATA2,
NRSN2, HES1, FOXN2, AIFM2, H4C12, KIAA0319L, CHGB, NKD1, PLXNB1, UBE2Q1, SP5, SERPINE1, BPIFB2, NFE2L2, TCIRG1, TMEM9, RBMS1, DUSP6, DKK1, USPL1, HMGB1, MOB4, EFNA1, TRIP4, ITPK1,
PEX3, CCNL1, ADAT2, MTHFD1L, MIA2, CCL20, AKAP1, BARHL1, C3orf86P, ZNF292, GRAMD1A, NEK2, MSH5, UTP14C, LRRC59, IFT38, SEC14L4, SERPINA1, METTL9, BAIAP2, NFKBIA, SLC25A13, KRTAP3-1, ENOSF1, PLEKHM3,
MET, HECTD1, APOA2, MC1R, CRLS1, KATNA1, STX18, RMND5A, PIM1, GLT8D1, WDR74, ALDH3A2, C2, STAT3, UGT2A3, IPO4, MFF, FOXQ1, WASHC2C, FLOT1, MRPL40, HIRA, CYP7A1, AHSG, NOL7,
MGST2, TTI2, SLC44A1, SORBS2, INTS12, GSTCD, SLC25A36, ANGPTL8, RPS7, KANSL3, SORT1, HSD17B11, FABP1, MTRNR2L8, DTD2, TBL1X, A2M, FZD5, CPVL, SRI, PPM1H, OPA1, TIGD1, EIF4E2, ACSL3,
SH3D19, HEATR5A, PMS2, GCFC2, AIMP2, TMEM242, RBP4, TXNIP, ESYT3, C3, LEMD3, WDR36, POLE4, POLDIP3, LHFPL5, DBI, C2orf76, ANKS4B, RFC1, NME1-NME2, NME1, PTPRS, PLOD2, ERRFI1, ANKRD36C,
ZNF219, SLC7A6OS, PRMT7, NAT8, TCAF1, PLIN2, CXCL2, RAB17, RSPH3, DHRS3, AATF, EIF4A3, IRF9, POLR3E, PCK1, GTF3C3, MRPL44, GDF15, SRRM3, PPP1R3C, GBE1, TTC3, PSMF1, LYZ, FAM227B,
DTWD1, WDFY1, PGRMC2, FUT5, DCP1A, CTNNB1, MED23, LFNG, ADAP1, PTPN4, CCDC88A, SYBU, SULT2A1, EPHA10, WTAP, SOD2, FYB2, DNMT3A, NCOA3, PIKFYVE, ACY1, SULT1A4, SULT1A3, RMDN2, TMEM106B,
ATP1B1, STAT1, CFB, PMVK, SEC23A, MTIF2, HEMK2, BHLHA15, HSF4, SERPINB1, CDC14B, ID1, CRKL, NABP1, HEXB, FOXJ3, EEIG1, AMOTL2, SNRPB, TEFM, DPY19L4, FZD3, SLC25A10, MRPL38, GSTO1,
RBM45, JAML, F7, DDX1, ATXN2L, TRNP1, TLE1, PTK2B, C8A, PTP4A2, ZNF3, ZCCHC3, C4BPB, MRGPRX3, CLDN14, CYP27A1, AJUBA, MOGAT3, MAPK8IP2, HSPE1-MOB4, HSPE1, HSPD1, ODC1, FOXA2, RNASET2,
MRPS31, LGR5, METTL8, KCTD5, DCAF17, LARP1, SLC51B, KDM1A, C1GALT1, VAMP5, TBL3, SCAF11, BHLHE40, IDH1, PAH, MYADM, MLXIPL, HUS1, EBAG9, CCDC107, NDUFAF5, ESF1, RBM28, TMEM186, PMM2,
OLFM1, LCAT, SF3A3, CBS, RNASEH1, CPPED1, SERPINB9, SERPINA11, DCAF10, BRMS1L, NEU4, MDP1, TOB1, NUF2, MYDGF, FASTKD1, LRRC37A3, LMO7, HDAC2, LAMTOR5, CAPRIN2, AVPI1, SLC26A1, RFFL, GRB7,
AGPS, NFILZ, SOAT2, TM4SF5, PROZ, NGEF, COPS7B, CDC73, MPHOSPH6, IST1, PET117, PCID2, KAT14, FRA10AC1, CUL4A, RNF43, RPL27, TRIM50, MNAT1, LAMP1, PUM2, GOT2, CLIC1, LTV1, EEF2K,
E2F6, SERPINB6, MRPS15, DR1, CDIP1, UGDH, SEMA4G, TINF2, AURKAIP1, ADGRG6, LDHA, RNF213, SPHK1, GTF2H2C_2, DHRS4L2, BIRC6, SOWAHC, SEPTIN10, NR1D1, HEBP2, VGF, NOC3L, VNN3P, TSPAN4, TMA16,
RPL31, SSTR5, GPT2, CYBA, CDK5RAP1, PPARD, LDAH, KDM3A, GORASP2, EAPP, CISD1, SAR1B, NID1, MIXL1, GTF2H2C, APOL1, MIPOL1, BPHL, ZSWIM7, TTC19, LRMDA, WNK4, NCOA2, SRP54, CERS6,
SIRT1, RASSF10, IL1RN, SIK2, RNMT, MIMS1, LCK, G6PC3, SCAND1, EIF2D, SMARCD2, ZNF337, TENT4A, SOS1, N4BP2L1, FAM162A, MIX23, SELENOP, SDHAF3, GDI2, UGT2B4, OXSM, NMRAL1, NGLY1, HMOX2,
SOX12, RNF130, POLR2C, H4C11, APOC3, COPS8, NFAT5, NEDD9, SIRT4, SCFD1, WFDC3, TACO1, NDUFAF6, DNTTIP1, ATIC, UGGT1, NDUFC2-KCTD14, NDUFC2, HIGD1A, HDAC4, FGFR4, DHDDS, ARRB1, ENO1, SERPINF2,
RAD50, GNG4, CSTF1, AURKA, ZC3H6, VRK2, PHF3, ANKRD36, RAD54L2, GTF2H2, PRMT5, HNRNPD, USP37, GZF1, FUS, CNOT9, BCL2L11, ASGR2, AARS2, SH3TC1, ESCO1, DNAH14, CTDP1, USP32, SUMF2,
UCKL1, SEC31A, RAB5IF, MAPK6, LOX, ANPEP, SLC30A6, PICALM, COX20, PHLDA1, BUD13, MRPS23, H4C3, UCHL5, TRMT61B, SNF8, RO60, CMTR2, TNFRSF21, RNF149, GMCL1, CAPG, ARID5B, ARID2, USP14,
RANBP2, LOC110384692, C4B_2, C4B, C4A, ZSCAN30, CCDC83, TATDN3, NSL1, FANCL, UBE2Z, TVP23B, XTBD1, XYLB, TCAIM, SNRPD1, RPS3A, PLD6, GINS1, UGT2B7, EXOSC6, TBC1D13, BCL2L2-PABPN1, BCL2L2, TOB2,
TNFRSF19, RPL5, PPCDC, PIK3R3, CYCS, CITED2, SECISBP2L, TLE3, PYURF, PIGY, HERC3, GARS1, DRG2, UNC80, CBFA2T2, VILL, SCD, POLR1H, ISOC1, GDF5, CEP250, ANKEF1, SLC33A1, PHF8, ECI1,
SRSF1, SGTA, HNF4G, SLC35A3, PARL, HPR, USP30, STEAP1, LOC112694756, KIZ, KDM8, TMEM123, SPRYD7, LRP6, TTC39C, LUC7L, POFUT3, ARL6IP1, DYNLT2, HES3, ERMARD, ABCD3, STK4, PBLD, MYH7B,
MTMR2, ITGB1, HNRNPH3, GSS, COMMD1, CCT4, USP54, SLC35D1, PDE8A, MDM2, SLC7A6, SEC24A, G2E3, SLC25A21, SERPINF1, LTBR, SPINK1, PGC, AURKB, NFKBIZ, FITM2, SNX17, SLC24A1, SECISBP2, INTS14,
EIF2B4, ATR, RFESD, MTUS1, FN1, TM9SF1, TIPARP, MRPL21, IGHMBP2, ARID1A, TGFBR2, NSFL1C, STEAP2, SLC25A51, PDHB, PCNA, MSL2, MARCHF7, LDLRAD4, DNAAF2, C10orf88, USP10, UBFD1, PANK2, HERC5,
EARS2, CES1, SSNA1, ANAPC2, NDUFS7, GADD45A, AP3S2, AGXT, MRPL39, NUP153, MMP15, LRP10, DHRS4, AKAP10, RBKS, CDK2AP1, BABAM2, ALDOA, THNSL1, SRSF11, NBPF1, LRRC40, IKZF3, FAM177A1, UBE2D3,
NOL11, HMGA1, CISD2, CLTC, ZFP36L2, COBLL1, ABCB6, YTHDF1, TEX10, EPM2A, EFCAB13, QPRT, NTSR2, ITGAV, FBXO4, TP53I3, LOC112577592, HSD3B7, P4HA1, NAMPT, MRPL3, LONP1, CATSPERD, ACAD9, POLR2J3,
ORAI3, USP42, SKIDA1, NLRC4, MAP3K2, TAMM41, RRN3, ARHGAP45, ABT1, YAE1, SCAP, RPS15A, IGF2BP1, HERPUD2, AP1AR, USP40, SPOP, VCPKMT, SRSF2, NECAP2, MFSD11, EDEM2, ARF6, TSN, SMIM26,
SLC35F5, MAZ, COG7, BIRC2, YARS1, TXNDC9, S100PBP, EIF5B, COQ9, CIAPIN1, BCAR3, BAZ2B, THUMPD1, GEMIN5, USP4, NDUFAF1, HPS5, GTF2H1, ERI1, CPOX, ROMO1, NFS1, SLBP, PACSIN3, HNMT,
SGF29, IARS1, HSD17B4, CSNK2A1, SLC25A12, PRKRA, PPP4R3B, PJVK, FAAP20, SMG1, ADAM17, ZNF425, ZNF398, VMAC, TMCO6, NDUFA11, APOF, TTC23L, RPL37, HNRNPF, EVI5, C6orf136, RIF1, ICE2, GSDMD,
EVA1A, TTPAL, TCFL5, F10, TMEM14B, ANKRD46, PKIG, PIGF, MIEN1, MAP2K2, CRIPT, ACSM1, POLR2D, IQGAP2, VPS25, RWDD1, GOLGA1, FEM1C, EIF2B3, APOM, SURF6, SRSF6, MAF, CCNC, TGOLN2,
PLAAT5, DDX19B, ARMC5, ACSL5, HNF1A, DUSP9, VARS2, TRAPPC12, MRPL53, LATS1, KAT6A, EEF1AKMT2, PDE11A, MANBAL, IFNGR1, CCNDBP1, ZKSCAN2, TGFBR3, PHF1, PARP2, HDDC2, FAM133B, AFF4, ZNF341, GXYLT1,
GLTPD2, FANCA, CALM2, C14orf119, ACIN1, ZFP1, ZBTB45, MMP24, LRIG1, HBQ1, DDX18, COPS7A, ACTR3, ZC3H15, RIOK1, MARCHF4, MAPKAPK3, CISH, CAGE1, ZNF589, SNX5, SLC11A2, SF3B6, NCOA4, MGME1,
HPCA, FAM228B, EXOC3L4, EPS8L2, DEAF1, TMEM169, PECR, MAPK1IP1L, LSM2, NFIA, CLK1, RUSF1, PCNX4, OGDHL, MRPL17, ZGPAT, SRSF7, ROCK2, PA2G4, CYP3A43, CLU, ARFRP1, AAR2, SIRT5, PLD1,
WDR45B, WDR11, UMPS, THUMPD3, SRP68, NUDT15, MRNIP, ARB2A, UNC50, TJAP1, FASTKD4, REX1BD, PKLR, OCLN, KHDRBS1, ITIH3, COA5, CDKN2C, UGP2, SLC39A3, SERPINA6, RIN1, MRPS18C, MDC1, HELQ,
CCDC92B, ZNF608, ZNF248, STARD9, MRPL27, EME1, FAABTP, H3C3, FGL1, CNTRL, CCT2, C5, RINT1, OTUD7B, MTG1, DAAM1, CFAP20, CDC16, AP5S1, ZSCAN25, YTHDC1, LURAP1L, LRRC57, HAUS2, CFDP1,
ASCC3, SUN2, ERLIN2, ZNF644, ZNF23, TBCD, RTF2, PDS5A, UQCRC1, TXNDC5, R3HDM2, PSMD12, NUS1, NUBP1, GEMIN2, ETFDH, C4orf46, TTC6, TMEM230, LRP2BP, HERPUD1, GCA, FOXA1, CCR7, PEX39,
ANKRD37, XRN2, UBAP2L, TRMU, OXA1L, DCP1B, LTAP1, ATP5F1E, TRIM52, TMEM181, TIGD6, SERPIND1, HMGXB3, EPB41L2, C6orf89, ARG1, TEN1, RNF19A, RMND1, NAA20, C17orf75, DCPH1, ACOX1, TNS1, TFRC,
PTDSS1, MTERF3, MRPL58, KIAA1586, IMPDH2, CFL2, SDR39U1, NOP14, NIPAL2, MOGAT1, GRK4, GOSR2, DARS1, NAGK, GNE, FBXO33, CYTH1, VARS1, TUBGCP3, SLCO2A1, R3HCC1, HNRNPLL, FBXL18, CPQ, ARHGEF12
